Organism: Saccharomyces cerevisiae S288C
Source: Alliance of Genome Resources disease annotations
Evidence codes: IEA electronic annotation

Associated genes (9):
- SSA1 (Hsp70 family ATPase SSA1): implicated via orthology, IEA based on HSPA1A (Hsa), HSPA1L (Hsa)
- GAT1 (Gat1p): marker via orthology, IEA based on GATA1 (Hsa)
- GZF3 (Gzf3p): marker via orthology, IEA based on GATA1 (Hsa)
- SSA4 (Hsp70 family chaperone SSA4): implicated via orthology, IEA based on HSPA1A (Hsa), HSPA1L (Hsa)
- TIF3 (Tif3p): marker via orthology, IEA based on EIF4B (Hsa)
- CMD1 (calmodulin): marker via orthology, IEA based on CALM2 (Hsa)
- SSA3 (Hsp70 family ATPase SSA3): implicated via orthology, IEA based on HSPA1A (Hsa), HSPA1L (Hsa)
- SSA2 (Hsp70 family chaperone SSA2): implicated via orthology, IEA based on HSPA1A (Hsa), HSPA1L (Hsa)
- TEP1 (putative phosphatidylinositol-3,4,5-trisphosphate 3-phosphatase): marker via orthology, IEA based on PTEN (Hsa)

Disease: major depressive disorder
A depressive disorder that is characterized by at least two weeks of loss of interest or pleasure in normally enjoyable activities or depressed mood along with additional cognitive or somatic impairments such as appetite or weight changes, sleep difficulties, psychomotor agitation or retardation, fatigue or loss of energy, diminished ability to think or concentrate, feelings of worthlessness or excessive guilt, and suicidality.
Identifier: DOID:1470
Synonyms: involutional depression; involutional melancholia; involutional paraphrenia; involutional paraphrenias; involutional psychoses; involutional psychosis
Parent terms: is a depressive disorder
